Organism: Mus musculus
Source: Alliance of Genome Resources disease annotations
Evidence codes: IEA electronic annotation

Associated genes (1):
- Tpm2 (tropomyosin 2, beta): implicated via orthology, IEA based on TPM2 (Hsa)

Disease: congenital myopathy 23
A congenital myopathy that has material basis in heterozygous mutation in the TPM2 gene on chromosome 9p13.
Identifier: DOID:0110932
Synonyms: CAP myopathy, TPM2-related; CMYO23; NEM4; nemaline myopathy 4; nemaline myopathy 4, autosomal dominant; nemaline myopathy caused by mutation in the tropomyosin 2 gene
Parent terms: is a autosomal dominant disease; is a congenital myopathy
